Pathway: non-homologous end joining pathway of double-strand break repair
Species: Homo sapiens
Database: Rat Genome Database Pathway Ontology annotations
Description: A specific pathway for repair of double-strand breaks. Possibly constitutive, it is the most important pathway in mammalian cells and plays an important role in mitotically replicating cells.
Identifier: PW:0000203
Parent terms: is a double-strand DNA repair pathway
Evidence codes: IEA electronic annotation; IMP mutant phenotype; TAS traceable author statement

Genes annotated directly (19):
- APLF (aprataxin and PNKP like factor): TAS PMID:20192759
- APTX (aprataxin): TAS PMID:20192759
- DCLRE1C (DNA cross-link repair 1C): TAS PMID:20192759; IEA from KEGG
- DNTT (DNA nucleotidylexotransferase): TAS PMID:20192759; IEA from KEGG
- FEN1 (flap structure-specific endonuclease 1): IEA from KEGG
- LIG4 (DNA ligase 4): TAS PMID:20192759; IEA from KEGG
- MRE11 (MRE11 double strand break repair nuclease): IEA from KEGG
- NHEJ1 (non-homologous end joining factor 1): TAS PMID:20192759; IEA from KEGG
- PNKP (polynucleotide kinase 3'-phosphatase): TAS PMID:20192759
- POLL (DNA polymerase lambda): TAS PMID:20192759; IEA from KEGG
- POLM (DNA polymerase mu): TAS PMID:20192759; IEA from KEGG
- PRKDC (protein kinase, DNA-activated, catalytic subunit): TAS PMID:20192759; IEA from KEGG
- RAD50 (RAD50 double strand break repair protein): IEA from KEGG
- RBBP8 (RB binding protein 8, endonuclease): IMP PMID:19633668
- RIF1 (replication timing regulatory factor 1): TAS PMID:24326623
- TP53BP1 (tumor protein p53 binding protein 1): TAS PMID:24326623
- XRCC4 (X-ray repair cross complementing 4): TAS PMID:20192759; IEA from KEGG
- XRCC5 (X-ray repair cross complementing 5): TAS PMID:20192759; IEA from KEGG
- XRCC6 (X-ray repair cross complementing 6): TAS PMID:20192759; IEA from KEGG
